Relations of Homo sapiens TSPAN4 in curated interaction databases, through Pathway Commons

TSPAN4 interacts with APEX1 (BioGRID) [PMID 28986522]; CATSPER1 (IntAct/BioGRID) [PMID 32296183]; CD46 (HPRD) [PMID 10741407]; CD81 (BioGRID/HPRD) [PMID 9360996]; CD9 (BioGRID/HPRD) [PMID 9360996]; CHRD (IntAct/BioGRID) [PMID 32296183]; CLDN11 (HPRD) [PMID 11591653]; CLEC2D (IntAct/BioGRID) [PMID 32296183]; CREB3 (IntAct/BioGRID) [PMID 21516116, 31515488]; CREB5 (IntAct/BioGRID) [PMID 32296183]; CYSRT1 (IntAct/BioGRID) [PMID 32296183]; EVA1A (IntAct/BioGRID) [PMID 32296183]; FCHO1 (IntAct/BioGRID) [PMID 32296183]; FRS3 (IntAct/BioGRID) [PMID 32296183]; GNE (IntAct/BioGRID) [PMID 32296183]; GRN (IntAct/BioGRID) [PMID 32296183]; GUCD1 (IntAct/BioGRID) [PMID 32296183]; HNRNPH1 (BioGRID) [PMID 26760575]; HNRNPL (BioGRID) [PMID 28611215]; HOXA1 (IntAct/BioGRID) [PMID 32296183]; ITGA3 (BioGRID/HPRD) [PMID 9360996]; ITGA6 (BioGRID/HPRD) [PMID 9360996]; ITGB1 (BioGRID/HPRD) [PMID 9360996]; KRTAP10-1 (BioGRID) [PMID 32296183]; KRTAP10-8 (IntAct/BioGRID) [PMID 32296183].
TSPAN4 interacts with KRTAP4-11 (IntAct/BioGRID) [PMID 32296183]; KRTAP4-5 (IntAct/BioGRID) [PMID 32296183]; KRTAP6-2 (IntAct/BioGRID) [PMID 32296183]; KRTAP9-2 (IntAct/BioGRID) [PMID 32296183]; KRTAP9-3 (IntAct/BioGRID) [PMID 32296183]; LCE1A (IntAct/BioGRID) [PMID 32296183]; LCE2B (IntAct/BioGRID) [PMID 32296183]; LCE2D (IntAct/BioGRID) [PMID 32296183]; LCE3A (IntAct/BioGRID) [PMID 32296183]; LCE3C (IntAct/BioGRID) [PMID 32296183]; LCE3D (IntAct/BioGRID) [PMID 32296183]; LCE4A (IntAct/BioGRID) [PMID 32296183]; LRRC25 (IntAct/BioGRID) [PMID 32296183]; LTB4R2 (IntAct/BioGRID) [PMID 28298427]; MDFI (IntAct/BioGRID) [PMID 32296183]; MGAT5B (BioGRID) [PMID 32296183]; MKRN3 (IntAct/BioGRID) [PMID 32296183]; NBPF19 (BioGRID) [PMID 32296183]; NOTCH2NLA (IntAct/BioGRID) [PMID 25416956, 31515488, 32296183]; NOTCH2NLC (IntAct) [PMID 32296183]; NR4A3 (IntAct/BioGRID) [PMID 32296183]; OTX1 (IntAct/BioGRID) [PMID 32296183]; PHLDA1 (BioGRID) [PMID 32296183]; PLSCR4 (IntAct/BioGRID) [PMID 32296183]; SGPL1 (IntAct/BioGRID) [PMID 32296183].
TSPAN4 interacts with TEKT4 (IntAct/BioGRID) [PMID 32296183]; TMEM106A (IntAct/BioGRID) [PMID 32296183]; VGLL3 (IntAct/BioGRID) [PMID 32296183].